Organism: Homo sapiens
Source: miEAA, GO Annotations indirect mature

microRNAs (70):
hsa-miR-100-5p hsa-miR-105-5p hsa-miR-10b-5p hsa-miR-125a-5p hsa-miR-125b-5p hsa-miR-126-3p hsa-miR-133b hsa-miR-138-5p hsa-miR-143-3p hsa-miR-149-3p hsa-miR-155-5p hsa-miR-184 hsa-miR-185-3p hsa-miR-185-5p hsa-miR-188-5p hsa-miR-192-3p hsa-miR-192-5p hsa-miR-193b-3p hsa-miR-196b-5p hsa-miR-199a-3p hsa-miR-19a-3p hsa-miR-206 hsa-miR-22-3p hsa-miR-26b-5p hsa-miR-27a-5p
hsa-miR-302a-3p hsa-miR-302b-3p hsa-miR-302c-3p hsa-miR-302d-3p hsa-miR-3191-5p hsa-miR-326 hsa-miR-330-5p hsa-miR-340-5p hsa-miR-34a-5p hsa-miR-365a-3p hsa-miR-365b-3p hsa-miR-374b-5p hsa-miR-378a-3p hsa-miR-378b hsa-miR-378c hsa-miR-378d hsa-miR-378e hsa-miR-378f hsa-miR-378h hsa-miR-378i hsa-miR-382-3p hsa-miR-409-3p hsa-miR-422a hsa-miR-451a hsa-miR-4638-3p
hsa-miR-4689 hsa-miR-4742-3p hsa-miR-4757-3p hsa-miR-494-3p hsa-miR-495-3p hsa-miR-496 hsa-miR-518c-5p hsa-miR-542-3p hsa-miR-625-3p hsa-miR-637 hsa-miR-6503-3p hsa-miR-654-3p hsa-miR-6764-3p hsa-miR-6817-3p hsa-miR-6824-3p hsa-miR-6866-3p hsa-miR-6873-3p hsa-miR-708-5p hsa-miR-7110-3p hsa-miR-99a-5p

microRNA set: regulation of tRNA methylation (GO:0110002)
